gluconeogenesis
Macaca mulatta, Gene Ontology annotations

The formation of glucose from noncarbohydrate precursors, such as pyruvate, amino acids and glycerol.

Identifier: GO:0006094
Synonyms: glucose biosynthesis; glucose biosynthetic process
Parent terms: is a glucose metabolic process; is a hexose biosynthetic process
Aspect: biological process
Evidence codes: IBA biological aspect of ancestor; IEA electronic annotation; ISS sequence or structural similarity

Genes annotated directly (1):
- FBP1 (fructose-bisphosphatase 1): involved in, IBA; IEA; ISS

Genes annotated directly: involved in, IEA; IBA (4):
G6PC3, GPI, PC, TPI1

Genes annotated directly: involved in, IEA (17):
ENO3, LOC694593, ALDOB, CRY1, MDH2, SLC25A13, GAPDH, GOT1, ALDOC, CRTC2, SLC37A4, SLC25A11, ENO1, ENO2, RBP4, PPARGC1A, ALDOA

Genes annotated directly: involved in, IBA; IEA (7):
- A0A5F8ATV9
- FBP2 (fructose-bisphosphatase 2)
- G6PC1 (glucose-6-phosphatase catalytic subunit 1)
- G6PC2 (glucose-6-phosphatase catalytic subunit 2)
- PCK1 (phosphoenolpyruvate carboxykinase 1)
- PCK2 (phosphoenolpyruvate carboxykinase 2, mitochondrial)
- pgi

Genes annotated directly: involved in, IBA (4):
A0A5F8A479 LOC704249 PGK1 PGK2
